# CORL311

Organism: Homo sapiens
Source: Harmonizome dataset CCLE Cell Line Gene CNV Profiles
Set type: cell line
Association: gene-cell line associations by copy number variation of gene across cell lines
Measurement: copy number variation by microarray

disease: carcinoma, small cell (Cell Line Ontology, CLO_0002591)

High copy number (277):
SOBP, SLC29A1, DRD2, USP28, PREP, CARD18, CARD17P, CARD16, LOC100422737, IL18, TTC12, TEX12, PLET1, CASP1, SDHD, PRDM1, QRSL1, TIMM8B, ANKK1, RTN4IP1, MTRES1, CASP12, CLDN25, CASP4, CASP5,
KBTBD3, AASDHPPT, PTS, MIR4301, PDSS2, CRYBG1, ZW10, BCO2, ATG5, BEND3, TMPRSS5, NCAM1-AS1, MAMDC2-AS1, FDX1, MAMDC2, ARHGAP20, LDB2, NCAM1, GUCY1A2, SLC35F2, LOC643733, CRYAB, NKAPD1, C11orf52, DLAT,
GRIA4, FDXACB1, MSANTD4, PIH1D2, DIXDC1, HSPB2, CFAP68, HSPB2-C11orf52, ZC3H12C, RDX, SLC6A18, TERT, ALKBH8, ELMOD1, LOC643923, SLN, HTR3A, ZBTB16, DGAT2, CUL5, RAB39A, CWF19L2, HTR3B, ACAT1, ALG9,
BTG4, MIR34B, MIR34C, HOATZ, LAYN, SIK2, PPP2R1B, POU2AF2, POGLUT3, NPAT, EXPH5, LOC100132078, POU2AF1, MIR4491, POU2AF3, COLCA1, ATM, PLEKHG1, C11orf87, DDX10, LINC00900, C11orf65, DYNC2H1, STARD7-AS1, TMEM127,
CIAO1, CADM1, DUSP2, ASTL, STARD7, GPAT2, ADRA2B, SNRNP200, TARP, ANKRD36, ITPRIPL1, ROCK1P1, NCAPH, FAHD2CP, MIR3127, CNNM4, CNNM3, ANKRD39, ANKRD23, SEMA4C, TRIM43, FAM178B, SMCO4, LMAN2L, FER1L5,
ARID5A, KANSL3, NEURL3, MED17, MTNR1B, TEKT4, LOC442028, MAL, MRPS5, ZNF268, ZNF514, ZNF2, PROM2, FAM95A, ANKRD20A8P, SNORA40, SCARNA9, TAF1D, SNORA32, SNORA25, CEP295, SNORD6, BKGD, SNORA18, SNORD5,
MIR1304, SNORA1, SNORA8, DEUP1, VSTM5, FAT3, KCNIP3, FAHD2A, TRIM43B, SLC36A4, FAHD2B, PLCB1, ACKR3, GNG2, MIR1208, DRC11, MIR1204, REXO2, NXPE4, NXPE1, COL6A3, RBM7, NXPE2, COPS8, TNNT3,
NNMT, C11orf71, TM4SF20, ARHGAP42, TRG-AS1, MRPL23, MIR675, H19, MRPL23-AS1, SYT8, TNNI2, KCNQ1DN, KCNQ1OT1, BET1L, CIMAP1A, CTSD, IFITM10, KCNQ1, PDHA2, CD81, TSSC4, TRPM5, MIR4298, FAM99A, CDKN1C,
LSP1, MIR1207, DUSP8, PCCA-AS1, KRTAP5-1, KRTAP5-2, KRTAP5-AS1, KRTAP5-4, TMTC4, SLC6A5, SNORA54, NAP1L4, PHLDA2, CARS1, MRGPRG, MRGPRG-AS1, MRGPRE, SOX3, LINC00632, CDR1, OSBPL5, TSPAN32, C11orf21, ASCL2, NLRP6,
PGGHG, IFITM5, PTPN5, SLC67A1, SLC67A1-AS, RIC8A, OR52I2, OR52I1, FAM99B, TRIM68, HTATIP2, MIR4486, MIR1206, KRTAP5-5, NAV2-AS4, PKP3, SIGIRR, ANO9, KRTAP5-6, MIR2681, GAS6-DT, GAS6, IFITM2, OR52R1, OR51F1,
OR51F2, E2F8, CSRP3, OR7E12P, ZNF195, OR51G1, OR51G2, NAV2-AS5, MRGPRX2, ZDHHC13, GGACT, BRSK2, KRTAP5-3, MIR4705, TMEM86A, OR51T1, ART5, SCT, CDHR5, DRD4, PTDSS2, OR52K1, OR52K2, OR51S1, OR51A7,
ZIC2, ZIC5

Low copy number (485):
ZDHHC19, PHF2, AKAP6, PCYT1B, CALM3, ZBTB48, FRMPD4, ACTA2, SEC14L1, ITIH3, KLHL21, FER1L6, SOX5, LRRFIP1, GABRB3, PKIB, LNX2, C2CD4A, C2CD4B, LACTB, APH1B, VPS13C, RAB8B, TPM1, RPS27L,
CA12, SGK1, MGC15885, MIR190A, ZFHX3, SMARCA2, SV2C, ROBO2, BCAR4, RSL1D1, MFAP3, SAP30L, HAND1, ZC3H7A, MIR3141, GSPT1, FAM114A2, LITAF, EPHA3, LINC01502, PAEP, LCN1, OBP2A, PRM2, TNP2,
SOCS1, PRM3, PRM1, LCN9, SOHLH1, CNOT8, TMEM250, C9orf163, INPP5E, SEC16A, PMPCA, ENTR1, TLN2, IRGM, FAXDC2, RMI2, UBAC1, GLT6D1, HBEGF, GEMIN5, ZNF300, GPX3, ZNF300P1, DPP7, PTGDS,
LCNL1, LCN12, C8G, CLIC3, PAXX, KIF4B, CCDC183-AS1, CCDC183, TMEM141, LCN8, SNORA17B, LCN10, DIPK1B, LCN6, LCN15, LOC100128593, SNHG7, SNORA17A, MIR4674, PCDHB2, TAF7, SLC25A2, PCDHB4, PCDHB5, PCDHB6,
PCDHB1, PCDHGB8P, PCDHB19P, PCDHB15, PCDHB18P, PCDHB14, CLEC16A, TXNDC11, CAMSAP1, KCNT1, MIR126, EGFL7, AGPAT2, PPP1R26-AS1, ADRB2, SLC36A2, SH3TC2, AFAP1L1, MIR143, MIR145, IL17B, IK, TMCO6, CD14, DND1,
NDUFA2, WDR55, MIR3655, EIF4EBP3, SLC35A4, APBB3, SRA1, MRPL22, SLC4A9, ETF1, SNORD63, HSPA9, CDC23, KIF20A, WNT8A, FAM53C, REEP2, FCHSD1, LOC100505658, ARAP3, RELL2, HDAC3, PCDHB17P, PURA, IGIP,
TRAF2, MAMDC4, PHPT1, MIR4479, MIR4292, RABL6, EDF1, AJM1, FBXW5, GM2A, CCDC69, GRIN1, MIR3621, LRRC26, VTRNA1-3, VTRNA1-1, ZMYND19, TNIP1, ENTPD2, LINC02908, MAN1B1-DT, SAPCD2, UAP1L1, MAN1B1, ABCA2,
FUT7, NPDC1, ATOX1, SNN, PCDHB3, PCDHAC1, PCDHA13, PCDHA12, PCDHAC2, PCDHB16, MYMK, SRRM4, PPP1R26, CD74, TCOF1, RPS14, ARSI, CAMK2A, SLC36A1, CSNK1A1, MYOZ3, RBM22, HARS2, HARS1, ZMAT2,
GRPEL2, PCYOX1L, SNHG4, SNORA74A, GFRA3, CDC25C, MIR602, KDM3B, EGR1, DPH7, EHMT1, PCDHB7, PCDHB8, HMGXB3, ARHGEF37, SLC26A2, TIGD6, PDE6A, CYSTM1, PFDN1, NRARP, NELFB, RNF224, STPG3-AS1, TUBB4B,
NDOR1, SSNA1, SLC34A3, RNF208, ANAPC2, CIMIP2A, TPRN, TMEM203, CYSRT1, STPG3, VTRNA1-2, ARRDC1-AS1, ARRDC1, SPINK6, SPINK7, C5orf46, SPINK14, ECSCR, SPARC, FBXO38, HTR4, PCDHB12, PCDHB13, PCDHB11, SNORD36C,
MED22, RPL7A, SNORD36A, SNORD24, ADAMTS13, CACFD1, SURF6, SURF4, SURF2, SURF1, STKLD1, SLC2A6, SNORD36B, REXO4, GTF3C4, TTF1, MRPS2, PIERCE1, CDX1, FAM163B, ANKHD1-EIF4EBP3, ANKHD1, SYNPO, DCTN4, GBGT1,
OBP2B, NACC2, SMIM3, BRD8, NME5, FAM13B, PKD2L2, MYOT, SPRY4, DIAPH1, GNPDA1, RNF14, PCDH1, LOC729080, MRPL41, NPY6RP, GRIA1, SCGB3A2, G3BP1, SAP30L-AS1, STING1, SPATA24, MZB1, PROB1, SLC23A1,
NMUR2, BRD3OS, LOC285629, RNF145, UBLCP1, PCDHB9, PCDHB10, DDX31, BARHL1, NDFIP1, SPINK9, SLC6A7, MIR3689D1, MIR3689B, MIR3689E, FCN2, MIR3689A, MIR3689F, FCN1, MIR3689D2, MIR3689C, RALGDS, NDST1, CARMN, MIR5197,
MED27, NSMF, ENTPD8, NOXA1, LSM11, THG1L, C5orf52, LOC401557, HNRNPA0, PCDH12, CLINT1, DNAJC18, ADAMTSL2, PTTG1, C1QTNF2, MIR3142, SLU7, ZBED8, ADRA1B, MIR146A, FABP6, LOC285626, POU4F3, SPACA9, CFAP77,
SETX, PLPP7, QRFP, SNORD62B, UCK1, SNORD62A, PRRC2B, GTF3C5, POMT1, CELP, SOX30, ODF2, CERCAM, LINC02907, MATR3, HAVCR1, HAVCR2, TIMD4, PPP1R2B, SLC25A25-AS1, PTGES2-DT, PTGES2, GARIN3, MED7, BBLN,
DELE1, CSF1R, NRG2, PPARGC1B, SPINK1, CXXC5, IL12B, RNU6ATAC, TTC1, CCNJL, GPR151, TCERG1, LARS1, PPP2R2B-IT1, RBM27, MIR4673, DNLZ, CARD9, TRUB2, COQ4, SLC27A4, GOLGA2, MIR219B, SWI5, MIR219A2,
URM1, MIR4669, NTNG2, LARP1, AIF1L, DBH, PDGFRB, GFI1B, KCTD16, ARHGAP26-AS1, OR1L1, OR1N2, OR1J4, OR1N1, OR1J1, OR1L8, OR1L3, OR1J2, OR1L4, YIPF5, GLRA1, KLHL3, MIR874, PAIP2, FAM78A,
SLC25A25, NAIF1, STK32A, PCDHGC3, PCDHGC5, PCDHGC4, EEIG1, PIP5KL1, DPM2, GABRA6, GPR21, ANKRD11, MIR600HG, MIR600, ZBTB6, ZBTB26, SNORD90, NIPAL4, FNDC9, NDUFA8, MORN5, STRBP, NUDCD2, CCNG1, GLE1,
TSC1, CACNA1H, SPINK5, CRB2, MIR601, GABRB2, LHX2, C5orf58, ITK, PWWP2A, ABO, MIR378E, CIZ1, MIR199B, MIR3154, AK8, ST6GALNAC4, ST6GALNAC6, GAPVD1, GRXCR2, OLFM1, DKFZP434A062, GPSM1, PNPLA7, JAKMIP2,
SARDH, FIBCD1, HMHB1, CEL, LRRTM2, OR1Q1, OR1L6, OR1B1, OR5C1, OR1K1
